Gene set: histone H3K14 acetyltransferase activity
Species: Homo sapiens
Database: Harmonizome dataset GO Molecular Function Annotations 2023
Link: http://amigo.geneontology.org/amigo/term/GO:0036408
Set type: molecular function
Association: gene-molecular function associations from curated gene annotations
Measurement: association by literature curation

Genes (9):
- JADE2 (jade family PHD finger 2)
- KAT7 (lysine acetyltransferase 7)
- ING4 (inhibitor of growth family member 4)
- KAT6A (lysine acetyltransferase 6A)
- BRPF3 (bromodomain and PHD finger containing 3)
- MEAF6 (MYST/Esa1 associated factor 6)
- KAT6B (lysine acetyltransferase 6B)
- JADE1 (jade family PHD finger 1)
- BRD1 (bromodomain containing 1)
